# Pancreas_CT3_Pancreatic stellate cell

Organism: Homo sapiens
Source: Harmonizome dataset HuBMAP ASCT+B Augmented with RNA-seq Coexpression
Set type: cell type
Association: gene-cell type associations from curated genetic association studies
Measurement: association by various assays and literature curation

Genes (7):
- HOXC5 (homeobox C5)
- HOXC10 (homeobox C10)
- HOXC6 (homeobox C6)
- HOXC11 (homeobox C11)
- HOXC13 (homeobox C13)
- HOXC9 (homeobox C9)
- HOXC8 (homeobox C8)
